HCT15
Homo sapiens, Enrichr library NCI-60 Cancer Cell Lines

Set type: genes highly expressed in a cancer cell line relative to other lines
Resource: http://biogps.org/downloads/

Genes (226):
ABI2, ACOX1, ACTR6, ACYP1, AKR1A1, ALDH1L1, ALDH3A2, AMPD3, ANXA11, AP1M2, APBB2, APLP2, ARHGEF12, ARMC8, AUH, AVL9, BAG4, BCAT2, BCKDHA, BLVRA, BNIP1, BORCS6, BRAP, BSPRY, BTRC,
C1orf50, C2orf42, CAB39L, CAPN10, CCNO, CDC25C, CDC40, CDR2, CDS1, CEP76, CHEK2, CLDN4, CLDN7, CNNM2, CNOT8, COPB2, COQ7, CPAP, CPEB3, CPT2, CRELD1, CRYBG2, CUX1, CXADR, DALRD3,
DBP, DCAF11, DCAKD, DCP1A, DCTN6, DHRS1, DNPH1, DOCK6, ECI1, EIF5B, ELL, ELP4, ENPP4, FAM149B1, FAT1, FDFT1, FIG4, FOCAD, FUT1, GABRA1, GADD45B, GCA, GIT2, GJB3, GLS2,
GMEB1, GOLGA5, GPR63, GPRIN2, GTF2B, GTF3C3, HDAC6, HDHD3, HMGCL, HOOK2, HOXB9, HTT, HYAL2, ICA1, ICAM4, ID2, IER3IP1, IFT140, IGHMBP2, INPP5B, INSR, INTS7, KAT5, KDM4C, KDM7A,
KLK7, KMT2D, KPNA5, KYAT1, KYAT3, LGALS8, LGALSL, LIG3, LLGL2, LMAN1, LMBRD1, LOC100291860, LOC81691, MADD, MCM9, MED14, METTL25B, MKRN1, MLH3, MORC4, MRPS14, MSX2, MTMR3, N4BP2L2, NCKAP1,
NDUFA6, NDUFAF1, NDUFAF3, NEMP1, NF1, NFX1, NPRL3, NQO1, NSUN3, NUDT6, NUP58, OPA1, OSBP, P4HTM, PANK4, PATJ, PAWR, PCCB, PGM3, PIGL, PKNOX1, PKP4, PNKP, PPP1R9A, PRDM10,
PRSS16, PTER, PTPN4, QRICH1, RAB2A, RABGGTA, RABL3, RAD50, RASSF7, RGS3, RPH3AL, RSBN1, RSRC2, S100A14, SCAPER, SEC23IP, SERPINB1, SERTAD3, SFI1, SH3YL1, SHMT1, SIL1, SLC16A1, SLC1A1, SLC35A3,
SLC67A1, SLC7A7, SMU1, SPINT2, SPSB3, SRBD1, SRP54, STAM2, STAP2, STBD1, SULT1C2, SUPT4H1, TBC1D15, TGDS, TJP3, TMCO6, TMEM8B, TOM1L1, TRAPPC6A, TRIM10, TRIM15, TRIP11, TRIP4, TSPAN1, TTC9,
TUT7, TWF1, TXNRD3, UBFD1, UCHL5, USO1, VDAC3, VPS33B, VSNL1, WDFY3, WDHD1, WDR13, WDR7, YIPF4, YIPF6, YME1L1, ZFPL1, ZNF133, ZNF16, ZNF165, ZNF174, ZNF200, ZNF204P, ZNF324, ZNF710,
ZNHIT2
